# multivesicular body sorting pathway

Organism: Candida parapsilosis CDC317
Source: Gene Ontology annotations
Aspect: biological process
Evidence codes: IEA electronic annotation

A vesicle-mediated transport process in which transmembrane proteins are ubiquitylated to facilitate their entry into luminal vesicles of multivesicular bodies (MVBs); upon subsequent fusion of MVBs with lysosomes or vacuoles, the cargo proteins are degraded.

Genes annotated directly: acts upstream of or within, IEA (4):
BRO1, CPAR2_100630, RIM20, VPS22

Further genes annotated to more specific terms (9):
- HSE1 (ESCRT-0 subunit protein)
- SNF7 (ESCRT-III subunit protein)
- VPS2 (ESCRT-III subunit protein)
- VPS20 (ESCRT-III subunit protein)
- VPS24 (ESCRT-III subunit protein)
- VPS27 (ESCRT-0 subunit protein)
- VPS28 (ESCRT-I subunit protein)
- VPS36 (ESCRT-II subunit protein)
- VPS4 (AAA family ATPase)

Identifier: GO:0071985
Parent terms: is a vesicle-mediated transport
Child terms with annotated genes: endosome transport via multivesicular body sorting pathway (11)
